# increased protein localization to center of cell division site

Organism: Schizosaccharomyces pombe
Source: PomBase single-locus phenotype annotations

A cellular process phenotype observed in the vegetative growth phase of the life cycle in which the localization of a protein to the center (as observed end-on) of the site of cell division is increased.

Genes whose perturbation gives this phenotype (4):
- spn1 (septin Spn1): spn1delta (deletion, cell growth assay) PMID:41171630
- spn2 (septin spn2): spn2delta (deletion, cell growth assay) PMID:41171630
- spn4 (septin Spn4): spn4delta (deletion, cell growth assay) PMID:41171630
- ync13 (Munc family exocytic/endocytic regulator Ync13): ync13-805-1237 (partial_amino_acid_deletion, Knockdown, microscopy) PMID:30044717; ync13delta (deletion, microscopy) PMID:41144523; ync13delta (deletion, microscopy) PMID:30044717; 2 more

Identifier: FYPO:0006880
Synonyms: abnormal protein localization to cell division site, protein concentrated at division site center; increased protein localization at division center
Parent terms: is a abnormal protein localization to cell division site
